Organism: Caenorhabditis elegans
Source: WormBase anatomy annotations

Genes expressed here (18):
- peb-1 (FLYWCH-type zinc finger-containing protein peb-1): WBPaper00024643
- lin-14 (Protein lin-14): WBPaper00001137; WBPaper00001468
- cye-1 (G1/S-specific cyclin-E): WBPaper00005708
- cdh-3 (Cadherin-3): WBPaper00002636
- tlp-1 (Zinc finger protein tlp-1): WBPaper00005188
- mab-5 (Homeobox protein mab-5): uncertain, WBPaper00001639
- rbm-26 (C3H1-type domain-containing protein;RRM domain-containing protein): WBPaper00040986
- ceh-20 (Homeobox protein ceh-20): WBPaper00027741
- lin-17 (Frizzled-4): WBPaper00027345
- egl-18 (Putative transcription factor egl-18): WBPaper00042342
- pak-1 (Serine/threonine-protein kinase pak-1): WBPaper00003060
- let-19 (Mediator of RNA polymerase II transcription subunit 13): WBPaper00025050
- tcl-2 (T-cell defective protein 2): WBPaper00005832
- psa-3 (Transcriptional coregulator psa-3): WBPaper00027741
- dpy-22 (Mediator of RNA polymerase II transcription subunit 12): WBPaper00025050
- ceh-16 (Homeobox protein engrailed-like ceh-16): WBPaper00024903
- nhr-168 (Nuclear Hormone Receptor family): WBPaper00005281
- pop-1 (Protein pop-1): WBPaper00004579

Structure: TR
Tail seam hypodermal cell, postembryonic blast cell, functions as phasmid socket in L1
Identifier: WBbt:0004944
Parent terms: is a seam cell; is a tail precursor cell
